VEGFD (Homo sapiens): relations recorded in MSigDB transcription factor motif sets

VEGFD has its expression controlled by ETS2; GATA4; HOXA9; JUN; MEIS1; NF1; NFE2; STAT5A; STAT6.